Gene set: Denys-Drash syndrome
Species: Homo sapiens
Database: Enrichr library Jensen DISEASES
Set type: genes associated with a disease
Resource: http://diseases.jensenlab.org/

Genes (10):
GTF3A, PDGFA, SRY, WT1, YIPF1, YIPF2, YIPF3, YIPF4, ZKSCAN7, ZNF274
